# TRIGLYCERIDE LEVELS X ESCITALOPRAM OR CITALOPRAM LEVELS INTERACTION IN SCHIZOPHRENIA OR BD

Organism: Homo sapiens
Source: Enrichr library GWAS Catalog 2025
Set type: genes mapped to variants associated with a trait
Resource: https://www.ebi.ac.uk/gwas

Genes (9):
- UNC5A (unc-5 netrin receptor A)
- CNOT6 (CCR4-NOT transcription complex subunit 6)
- SPACA1 (sperm acrosome associated 1)
- CCDC171 (coiled-coil domain containing 171)
- VTCN1 (V-set domain containing T cell activation inhibitor 1)
- CNTNAP5 (contactin associated protein family member 5)
- PIGO (phosphatidylinositol glycan anchor biosynthesis class O)
- CLVS2 (clavesin 2)
- SORBS2 (sorbin and SH3 domain containing 2)
